GO term: regulation of serotonin secretion
Species: Macaca mulatta
Database: Gene Ontology annotations
Description: Any process that modulates the frequency, rate or extent of the regulated release of serotonin.
Identifier: GO:0014062
Parent terms: is a regulation of monoatomic ion transport; is a regulation of secretion by cell
Regulates: regulates serotonin secretion
Child terms with annotated genes: negative regulation of serotonin secretion (2)
Aspect: biological process
Evidence codes: IEA electronic annotation

Genes annotated directly (1):
- HTR1A (5-hydroxytryptamine receptor 1A): involved in, IEA

Further genes annotated to more specific terms (2):
HTR1B LILRB1
